S-formylglutathione hydrolase activity
Macaca mulatta, Gene Ontology annotations

Catalysis of the reaction: S-formylglutathione + H2O = formate + glutathione + H+.

Identifier: GO:0018738
Parent terms: is a thiolester hydrolase activity
Aspect: molecular function
Evidence codes: IBA biological aspect of ancestor; IEA electronic annotation

Genes annotated directly (1):
- ESD (esterase D): enables, IEA; IBA
